# histone H3K56 methyltransferase activity

Organism: Canis lupus familiaris
Source: Gene Ontology annotations
Aspect: molecular function
Evidence codes: IEA electronic annotation

Catalysis of the reaction: S-adenosyl-L-methionine + histone H3 L-lysine (position 56) = S-adenosyl-L-homocysteine + histone H3 N6-methyl-L-lysine (position 56). This reaction is the addition of a methyl group to the lysine residue at position 56 of the histone H3 protein.

Genes annotated directly (1):
- EHMT2 (euchromatic histone lysine methyltransferase 2): enables, IEA

Identifier: GO:0140759
Synonyms: histone H3K56 methylase activity; histone lysine N-methyltransferase activity (H3-K56 specific); histone methyltransferase activity (H3-K56 specific); histone-H3K56 methyltransferase activity
Parent terms: is a protein-lysine N-methyltransferase activity; is a histone H3 methyltransferase activity
